Phenotype: metal resistance: decreased (cobalt(2+) sulfate)
Species: Saccharomyces cerevisiae S288C
Database: Saccharomyces Genome Database phenotype annotations
Parent terms: is a metal resistance: decreased

Genes whose perturbation gives this phenotype (1):
- PHO80 (Pho80p): null, classical genetics PMID:20429018
